fatty acid synthase activity
Caenorhabditis elegans, Gene Ontology annotations

Catalysis of the reaction: acetyl-CoA + n malonyl-CoA + 2n NADPH + 2n H+ = long-chain fatty acid + n+1 CoA + n CO2 + 2n NADP+.

Identifier: GO:0004312
Synonyms: fatty-acid synthase activity
Parent terms: is a acyltransferase activity, transferring groups other than amino-acyl groups
Aspect: molecular function
Evidence codes: IBA biological aspect of ancestor; IEA electronic annotation

Genes annotated directly (3):
- pks-1 (Fatty acid synthase): enables, IEA; IBA
- nrps-1 (Fatty acid synthase): enables, IEA
- fasn-1 (Fatty acid synthase): enables, IEA; IBA
